# inflammatory bowel disease 14

Organism: Xenopus tropicalis
Source: Alliance of Genome Resources disease annotations
Evidence codes: IEA electronic annotation

An inflammatory bowel disease that has material basis in variation in the IRF5 gene on chromosome 7q32.

Associated genes (1):
- irf5 (interferon regulatory factor 5): implicated via orthology, IEA based on IRF5 (Hsa)

Identifier: DOID:0110895
Synonyms: IBD14
Parent terms: is a monogenic disease; is a inflammatory bowel disease
